UACC-257
Homo sapiens, Harmonizome dataset COSMIC Cell Line Gene CNV Profiles

Set type: cell line
Association: gene-cell line associations by copy number variation of gene across cell lines
Measurement: copy number variation by microarray

High copy number (5):
- ROBO1 (roundabout guidance receptor 1)
- CADM2-AS2 (CADM2 antisense RNA 2)
- CADM2 (cell adhesion molecule 2)
- ROBO2 (roundabout guidance receptor 2)
- VGLL3 (vestigial like family member 3)

Low copy number (1):
CYLC2
